Pitt-Hopkins syndrome
Xenopus tropicalis, Alliance of Genome Resources disease annotations

A syndrome characterized by intellectual disability and developmental delay, breathing problems, recurrent seizures, and distinctive facial features and that has material basis in heterozygous de novo mutations in the TCF4 gene in chromosome 18q21.

Identifier: DOID:0060488
Synonyms: PTHS; severe epileptic encephalopathy, with autonomic dysfunction; syndromal mental retardation, with intermittent hyperventilation
Parent terms: is a autosomal dominant disease; is a intellectual disability; is a epilepsy; is a syndrome; is a Hyperventilation
Child terms with annotated genes: cortical dysplasia-focal epilepsy syndrome (1); Pitt-Hopkins-like syndrome 2 (1)
Evidence codes: IEA electronic annotation

Associated genes (3):
- tcf3 (transcription factor 3): implicated via orthology, IEA based on da (Dme)
- tcf4 (transcription factor 4): implicated via orthology, IEA based on TCF4 (Hsa), Tcf4 (Mmu), da (Dme), tcf4 (Dre)
- tcf12 (transcription factor 12 (HTF4, helix-loop-helix transcription factors 4)): implicated via orthology, IEA based on da (Dme)

Further genes annotated to more specific terms (2):
cntnap2, nrxn1
